Organism: Homo sapiens
Source: Harmonizome dataset CTD Gene-Disease Associations
Set type: disease
Association: gene-disease associations by manual literature curation
Measurement: association by literature curation

Genes (203):
HTR1A, BCHE, SLC6A5, FOS, TNF, SLC22A2, CYP3A4, CASP3, MAPK1, MAPK3, IL6, IL1B, CRH, POMC, CHRNA4, BCL2, EGR1, BAX, HTR3A, CYP2D6, JUN, REN, OPRM1, CHRNB2, NOS2,
BDNF, CAT, GSK3B, NPY, RELA, FAS, CALCA, TP53, CREB1, TH, CASP9, GABRG2, DRD2, CCL2, CXCL8, NFKBIA, IL10, ACHE, GABRA1, PENK, GFAP, NFKB1, CASP7, GRIN2A, PLCB1,
CCND1, DUSP1, CXCL1, IL2, S100B, GABRB1, MPO, PRL, OPRK1, IFNG, GABRB3, NEFH, ICAM1, CHRNA3, GABRA4, JUNB, CNR1, VEGFA, OPRD1, CYP2C9, HMGCS1, FOSB, HMOX1, SOD2, KCNH2,
AVP, EGR2, CES2, CDK4, TAC1, BCL2L1, AKT1, NR3C1, NR1I2, SLC22A3, CYP1A2, ASNS, CYP2E1, GNAI2, CYCS, CHRNB4, GAD1, MAOA, FGF2, IL1A, CHRM1, CTNNB1, EDN1, MYC, CYP1A1,
PER1, ADORA1, PRKCD, AGT, SDC4, GABRB2, ARC, ADCY8, APAF1, VCAM1, MAPK14, MAPK8, PER2, PTGS2, PDYN, TUBA4A, INS, STAT3, PDE4B, SGK1, MCL1, CSNK2A1, LEP, UGT1A8, DBH,
VIP, SPP1, CDKN1A, HOMER1, KLHL24, HSPA1A, OXT, ABCB1, GNAS, GABRD, PLP1, EGFR, IL4, SQLE, EFNA2, HTR1B, RB1, LMO7, ARRB1, TRPV1, ALB, BNIP3, EFNA1, PRKCE, MAOB,
NGFR, PRKCA, BDKRB2, APEX1, CYBB, ADRA1A, CHRNA7, ADRA2A, NGF, DUSP6, NPY1R, CHRNA5, ITGAM, CAMK2A, CYP2C19, APOE, CX3CL1, CLU, XDH, NPPA, TRHR, POLR2F, ABTB3, PRPF38B, CAMK4,
GNAQ, CCNG2, CHRM3, NUPR1, GCK, GAD2, BTG3, E2F1, CTSB, CREM, ADORA2A, ID2, GRIA2, CDKN1B, ATM, LPL, GPT, CHRM2, GABRA6, CXCL10, SLC22A1, GPRC5B, CHRM5, GRIN2B, IDI1,
PDE10A, SERPINE2, CCL3

Gene set: Apnea
Lack of breathing with no movement of the respiratory muscles and no exchange of air in the lungs. This term refers to a disposition to have recurrent episodes of apnea rather than to a single event. (Human Phenotype Ontology, HP_0002104)
Link: http://ctdbase.org/detail.go?type=disease&acc=MESH:D001049
